large ribosomal subunit rRNA binding
Mus musculus, Gene Ontology annotations

Binding to large ribosomal subunit RNA (LSU rRNA), a constituent of the large ribosomal subunit. In S. cerevisiae, this is the 25S rRNA.

Identifier: GO:0070180
Synonyms: 25S rRNA binding; LSU rRNA binding
Parent terms: is a rRNA binding
Child terms with annotated genes: mitochondrial ribosomal large subunit rRNA binding (4)
Aspect: molecular function
Evidence codes: IBA biological aspect of ancestor; IEA electronic annotation; ISO sequence orthology; ISS sequence or structural similarity

Genes annotated directly (2):
- Ddx55 (DEAD box helicase 55): enables, ISS; IEA; ISO
- Rpl12 (ribosomal protein L12): enables, IBA; ISO

Genes annotated directly: enables, IBA (5):
- Bop1 (block of proliferation 1)
- Mrpl11 (mitochondrial ribosomal protein L11)
- Pes1 (pescadillo ribosomal biogenesis factor 1)
- Rpl23 (ribosomal protein L23)
- Rplp0 (ribosomal protein lateral stalk subunit P0)

Genes annotated directly: enables, ISO (4):
Rpl23a, Rpl19, Rpl37a, Rpl17

Further genes annotated to more specific terms (4):
Mterf4, Mtg2, Nsun4, Rpusd4
